Organism: Caenorhabditis elegans
Source: Alliance of Genome Resources curated wild-type expression

Genes expressed here (3):
- egl-18 (Putative transcription factor egl-18): (Nematoda Life Stage, in situ reporter) PMID:11532911
- elt-6 (Transcription factor elt-6): (Nematoda Life Stage, in situ reporter) PMID:11532911
- ten-1 (EGF-like domain-containing protein;Teneurin-1;Tox-GHH domain-containing protein): (Nematoda Life Stage, in situ reporter) PMID:15936327

Structure: ABpraaaappa
embryonic cell
Identifier: WBbt:0006012
Parent terms: is a apoptotic cell; is a embryonic cell
